MAPK7 human kinase ARCHS4 coexpression
Homo sapiens, Enrichr library ARCHS4 Kinases Coexp

Set type: genes whose expression correlates most with the named gene across public RNA-seq samples
Resource: http://amp.pharm.mssm.edu/archs4

Genes (299):
ZNF184, TRIP4, SPTY2D1, PSMB4, INPP5D, TMEM248, ATXN2L, ANKRD10, CC2D1A, TTC39A, TFAP4, HGS, SGPL1, ZNF777, RNF144B, GFRAL, PDE6B, MAP1LC3C, GPATCH1, PLA2G2C, STK17B, PCIF1, RNF125, TGIF1, CTD-2369P2.10,
CTC-281F24.3, RAP1GDS1, KCNK6, SPDYE5, TTC9C, NPR3, GIMAP1, UPK3BL1, MFGE8, OSTN, ZNF775, FBXO43, TIMM8A, GANC, MLC1, TRIM38, NCAPH2, HDAC7, MRPL37, TEKT3, RP11-358L22.2, MRPS17P1, IFNGR2, RPL26L1, ATAD3B,
ACBD4, CREB3L4, ZNF662, HEXD, RETREG2, C2orf92, WDR76, SLC35F2, MISFA, ARPC2, SUPT16H, CAMLG, ETV6, AQP11, KCNC4, RSKR, DHX8, ODAPH, NOCT, PARP9, AFMID, MISO1, OR7D2, CLN6, RPS7P1,
MARCKSL1P2, RP5-961K14.2, HSD17B7, CACNA1G, SPC24, UTP15, AC003002.6, TSEN2, FER1L4, FAM227B, PRX, CTDSP2, CHP1, AC111200.2, RPL29P12, BCAR3, PPM1F, ATP5IF1, CAD, RP5-859M6.1, PWP2, WDR88, IQCE, TGFB1I1, FAM30B,
LMBR1L, CCDC163, ERLIN1, CCDC149, CH17-472G23.2, ALDH1B1, MTMR14, THRAP3, LILRA6, CNTRL, ZNF8, CCN5, ARL6IP4, SCAMP4, PDE11A, ZNF550, AC022210.2, SHE, MED9, TMEM120B, BRD3, SLC25A32, RABEP2, WDR75, CTBP1,
HSBP1L1, TNPO2, LRRC37A5P, NOP53, TSGA13, OPRM1, KLF15, RP11-308D16.2, TOX4, NDUFB7, RAP1GAP2, DNAJC16, FASTK, PMS2, NIM1K, THEM6, TAL1, SLC39A1, DOCK6, LETM1, ZNF324, KCNAB3, RP11-1415C14.4, PDE7A, RHOF,
RPS2P46, CH507-9B2.5, SMC5, GK, VOPP1, GSTCD, FAM184B, NRDE2, RP11-159H3.1, RINL, DOCK5, DDX39B, ZCWPW2, CTC-559E9.6, PAK1, SUMF2, AC037459.4, INPP4A, SNRPB, SMIM24, ZMYM6, NIPSNAP2, GIGYF1, BRIX1, DSN1,
DNASE2, RAVER1, RP11-466F5.6, FCF1, DUX4L28, P3H1, GLRA1, HTR2A, RNF222, PAQR7, RP11-1415C14.3, RP11-4M23.4, MNS1, UBE2L3, GUSBP2, SNTG1, CRLF3, SPG11, PRXL2C, ZNF208, CARD6, ARMH3, RAD51, MSTO2P, RITA1,
CMTM3, CTD-2245F17.3, AC131263.1, FBXL20, SLC6A16, DCAF11, TEN1-CDK3, CBR4, SMG5, RP11-264F23.1, SYNRG, SOX12, C10orf95, RP11-343C2.11, RP11-157L3.11, POFUT4, STAG3L3, HAUS5, MXD3, HOMER3, ALDH8A1, PPP2R1A, JAK3, FAAP24, TBC1D10A,
CFAP99, PHLDB3, HSD3B7, SERAC1, ALDH16A1, UBALD1, CBX6, GANAB, RP11-163E9.1, PROSER2, COQ5, RAD54L2, RHBDD3, TRIM13, ZNF835, LINC00674, MSTO1, GNL2, FBLIM1, TIGD6, HERC3, LPO, FBXL4, QTRT2, SERF1A,
MED31, APOLD1, EMC2, HAP1, PPP1R36, R3HDM2, MKRN2OS, MAST3, TP53, KANSL1L, MROH8, IFT74, NUMBL, HCG4P5, RSRC1, AP005901.1, OR6K1P, RBP7, NABP2, AVPI1, ASPA, SLC22A11, SECISBP2, TBX1, METTL13,
ATP6V0D2, RP11-362F19.2, BCORL1, BSND, RP11-627K11.3, MTA2, CNPY4, ZNF350, CTD-2576F9.1, MEIOC, TIMELESS, LHFPL6, MPV17L, BCL11A, AC090154.1, MARK4, CCZ1B, TBC1D17, DHX32, SH2B1, AF131216.1, SMYD4, LMAN2, NDUFB8
